# 5'-3' RNA polymerase activity

Organism: Bos taurus
Source: Gene Ontology annotations
Aspect: molecular function
Evidence codes: EXP inferred from experiment; IEA electronic annotation; ISS sequence or structural similarity

Catalysis of the reaction: nucleoside triphosphate + RNA(n) = diphosphate + RNA(n+1); the synthesis of RNA from ribonucleotide triphosphates in the presence of a nucleic acid template, via extension of the 3'-end.

Genes annotated directly (5):
- POLR1A (RNA polymerase I subunit A): enables, IEA
- POLR2B (RNA polymerase II subunit B): enables, EXP PMID:16769904; EXP PMID:26789250; ISS
- POLR3A (RNA polymerase III subunit A): enables, ISS; IEA
- POLRMT (RNA polymerase mitochondrial): enables, IEA
- POLR2A (RNA polymerase II subunit A): enables, EXP PMID:16769904; EXP PMID:26789250; ISS

Further genes annotated to more specific terms (22):
POLR2H, POLR1D, POLR1C, POLR1H, CRCP, POLR2F, POLR2C, POLR1B, POLR3H, POLR2I, POLR3K, A0AAF6ZNZ9, POLR2K, POLR3B, A0A3Q1LVV9, POLR2L, PRIM1, PRIMPOL, TERT, POLR2E, A0A3Q1LYQ0, POLR2J

Identifier: GO:0034062
Parent terms: is a RNA polymerase activity
Child terms with annotated genes: DNA-directed RNA polymerase activity (26); RNA-directed RNA polymerase activity (3)
